# prospore membrane

Organism: Candida parapsilosis CDC317
Source: Gene Ontology annotations
Aspect: cellular component
Evidence codes: IEA electronic annotation

The prospore membrane is a double-membraned structure that extends from the cytoplasmic face of the spindle pole bodies to encompass the spindle pole bodies and the four nuclear lobes that are formed during meiosis. It helps isolate the meiotic nuclei from the cytoplasm during spore formation and serves as a foundation for the formation of the spore walls. An example of this component is found in Schizosaccharomyces pombe.

Genes annotated directly: located in, IEA (14):
ACT1, CPAR2_202650, CPAR2_501200, CTR2, HSE1, MYO5, PGA4, SEC1, SEC14, SEC2, SEC4, VPS17, VPS27, YPT31

Further genes annotated to more specific terms (1):
SSO2

Identifier: GO:0005628
Synonyms: ascospore-type prospore membrane; FSM
Parent terms: is a membrane; part of ascospore-type prospore
Child terms with annotated genes: prospore membrane leading edge (1); prospore membrane spindle pole body attachment site (1)
